regulation of heart growth
Rattus norvegicus, Gene Ontology annotations

Any process that modulates the rate or extent of heart growth. Heart growth is the increase in size or mass of the heart.

Identifier: GO:0060420
Parent terms: is a regulation of organ growth; is a regulation of multicellular organismal development
Regulates: regulates heart growth
Child terms with annotated genes: regulation of cardiac muscle tissue growth (99); positive regulation of heart growth (61); negative regulation of heart growth (35)
Aspect: biological process
Evidence codes: IBA biological aspect of ancestor; ISO sequence orthology

Genes annotated directly (3):
- Mir208a (microRNA 208a): acts upstream of or within, ISO
- Myh6 (myosin heavy chain 6): acts upstream of or within, ISO
- Dusp6 (dual specificity phosphatase 6): acts upstream of or within, ISO | involved in, IBA

Further genes annotated to more specific terms (102):
- Acacb (acetyl-CoA carboxylase beta)
- Adrb1 (adrenoceptor beta 1)
- Akap1 (A-kinase anchoring protein 1)
- Akap6 (A-kinase anchoring protein 6)
- Apc (APC regulator of WNT signaling pathway)
- Asz1 (ankyrin repeat, SAM and basic leucine zipper domain containing 1)
- Bmp10 (bone morphogenetic protein 10)
- Bmpr1a (bone morphogenetic protein receptor type 1A)
- Cav3 (caveolin 3)
- Ccn4 (cellular communication network factor 4)
- Ccnb1 (cyclin B1)
- Ccnd2 (cyclin D2)
- Cdk1 (cyclin-dependent kinase 1)
- Cited2 (Cbp/p300 interacting transactivator with ED-rich tail 2)
- Col14a1 (collagen type XIV alpha 1 chain)
- Ctdp1 (CTD phosphatase subunit 1)
- Cxadr (CXADR cell adhesion molecule)
- Ddx39b (DExD-box helicase 39B)
- Dyrk1a (dual specificity tyrosine phosphorylation regulated kinase 1A)
- Edn1 (endothelin 1)
- Ep300 (EP300 lysine acetyltransferase)
- Erbb4 (erb-b2 receptor tyrosine kinase 4)
- Fdps (farnesyl diphosphate synthase)
- Fgf2 (fibroblast growth factor 2)
- Fgf20 (fibroblast growth factor 20)
- Fgf9 (fibroblast growth factor 9)
- Fgfr1 (Fibroblast growth factor receptor 1)
- Fgfr2 (fibroblast growth factor receptor 2)
- Foxp1 (forkhead box P1)
- G6pd (glucose-6-phosphate dehydrogenase)
- Gata4 (GATA binding protein 4)
- Gata6 (GATA binding protein 6)
- Gja1 (gap junction protein, alpha 1)
- Gli1 (GLI family zinc finger 1)
- Gsk3a (glycogen synthase kinase 3 alpha)
- H19 (H19 imprinted maternally expressed transcript)
- Hamp (hepcidin antimicrobial peptide)
- Hdac2 (histone deacetylase 2)
- Hey2 (hes-related family bHLH transcription factor with YRPW motif 2)
- Igf1 (insulin-like growth factor 1)
- Kcnk2 (potassium two pore domain channel subfamily K member 2)
- Mapk1 (mitogen activated protein kinase 1)
- Mapk11 (mitogen-activated protein kinase 11)
- Mapk14 (mitogen activated protein kinase 14)
- Mef2c (myocyte enhancer factor 2C)
- Mir1 (microRNA 1)
- Mir133a1 (microRNA 133a-1)
- Mir199a2 (microRNA 199a-2)
- Mir19a (microRNA 19a)
- Mir19b1 (microRNA 19b-1)
- Mir19b2 (microRNA 19b-2)
- Mir1a-1 (microRNA 1a-1)
- Mir204 (microRNA 204)
- Mir210 (microRNA 210)
- Mir222 (microRNA 222)
- Mir25 (microRNA 25)
- Mir3582 (microRNA 3582)
- Mir410 (microRNA 410)
- Mir451a (microRNA 451a)
- Mir494 (microRNA 494)
- Mir495 (microRNA 495)
- Mir873 (microRNA 873)
- Mtor (mechanistic target of rapamycin kinase)
- Ncam1 (neural cell adhesion molecule 1)
- Nkx2-5 (NK2 homeobox 5)
- Nog (noggin)
- Notch1 (notch receptor 1)
- Nr3c1 (nuclear receptor subfamily 3, group C, member 1)
- Nrg1 (neuregulin 1)
- Pak1 (p21 (RAC1) activated kinase 1)
- Parp2 (poly (ADP-ribose) polymerase 2)
- Pi16 (peptidase inhibitor 16)
- Pim1 (Pim-1 proto-oncogene, serine/threonine kinase)
- Pin1 (peptidylprolyl cis/trans isomerase, NIMA-interacting 1)
- Ppara (peroxisome proliferator activated receptor alpha)
- Prox1 (prospero homeobox 1)
- Pten (phosphatase and tensin homolog)
- Rbm10 (RNA binding motif protein 10)
- Rbp4 (retinol binding protein 4)
- Rbpj (recombination signal binding protein for immunoglobulin kappa J region)
- Rgs2 (regulator of G-protein signaling 2)
- Rgs4 (regulator of G-protein signaling 4)
- Sav1 (salvador family WW domain containing protein 1)
- Sirt1 (sirtuin 1)
- Slc25a4 (solute carrier family 25 member 4)
- Tbx1 (T-box transcription factor 1)
- Tbx2 (T-box transcription factor 2)
- Tbx20 (T-box transcription factor 20)
- Tbx5 (T-box transcription factor 5)
- Tgfbr1 (transforming growth factor, beta receptor 1)
- Tgfbr2 (transforming growth factor, beta receptor 2)
- Tgfbr3 (transforming growth factor beta receptor 3)
- Tomm70 (translocase of outer mitochondrial membrane 70)
- Tp73 (tumor protein p73)
- Trip10 (thyroid hormone receptor interactor 10)
- Vgll4 (vestigial-like family member 4)
- Wnt2 (Wnt family member 2)
- Wt1 (WT1 transcription factor)
- Yap1 (Yes1 associated transcriptional regulator)
- Yy1 (YY1 transcription factor)
- Zfp418 (zinc finger protein 418)
- Zfpm2 (zinc finger protein, multitype 2)
